# immunoglobulin binding (GO:0019865)

Organism: Mus musculus
Source: miEAA, GO Annotations indirect mature

microRNAs (20):
mmu-miR-148a-3p mmu-miR-466k mmu-miR-2139 mmu-miR-3081-3p mmu-miR-199a-5p mmu-miR-466i-5p mmu-miR-7b-5p mmu-miR-9-5p mmu-miR-30e-5p mmu-let-7b-5p mmu-miR-26a-5p mmu-miR-425-5p mmu-miR-149-5p mmu-miR-466d-5p mmu-miR-340-5p mmu-miR-223-3p mmu-miR-136-5p mmu-miR-324-3p mmu-miR-758-3p mmu-miR-466l-5p
